Set: E2F1
Organism: Homo sapiens
Source: Harmonizome dataset ChEA Transcription Factor Targets (part 1 of 2)
Set type: transcription factor
Association: target gene-transcription factor associations from low-throughput or high-throughput transcription factor functional studies
Measurement: association by data aggregation
E2F transcription factor 1. The protein encoded by this gene is a member of the E2F family of transcription factors. The E2F family plays a crucial role in the control of cell cycle and action of tumor suppressor proteins and is also a target of the transforming proteins of small DNA tumor viruses. The E2F proteins contain several evolutionally conserved domains found in most members of the family. These domains include a DNA binding domain, a dimerization domain which determines interaction with the differentiation regulated transcription factor proteins (DP), a transactivation domain enriched in acidic amino acids, and a tumor suppressor protein association domain which is embedded within the transactivation domain. This protein and another 2 members, E2F2 and E2F3, have an additional cyclin binding domain. This protein binds preferentially to retinoblastoma protein pRB in a cell-cycle dependent manner. It can mediate both cell proliferation and p53-dependent/independent apoptosis. [provided by RefSeq, Jul 2008] (NCBI Entrez Gene Database, 1869)
Link: http://www.ncbi.nlm.nih.gov/gene/1869

Genes (5919):
RAX DHRS1 SPRY3 ZNF180 FBXO48 SEC14L2 RPL12 SLC20A2 KPNA6 NUCLEOLIN S1PR2 OR51V1 ANKZF1 MEST TUBGCP6 RPS28 FXYD6 ASB13 DCAF13 RAB34 GGPS1 VEGFC OSER1 AGPS CLCN7
RSRC1 TMED3 HOXD8 RNF44 APIP ZC3H18 JMJD8 BRME1 ANGPTL4 ZNF530 CRIP1 IDH3G ATP6V1E1 SH3BGRL3 ETV5 DPY19L2 ZNF610 LAMA5 RDH13 ATXN3 ABHD6 RGMB RPP21 RSU1 KDM4D
SMPDL3B RGS9BP ANP32A RAB27A MPHOSPH8 OR7E19P GTSF1L SOCS2 CITED1 BRK1 MTRF1 CRIP2 EXOSC4 ANAPC4 TMEM238 ACVR1B ITPR1 MOS IFT20 IVD ZC3HC1 CDH3 PIGY HIGD1B ISYNA1
TMEM160 ALDH3A1 CDC42EP5 BCR STAU1 API5 SIRAL1 HASPIN RBBP5 CALR RIPPLY1 ANK3 USP46 NRDE2 DGKZ RMP64 LINC00324 SMTN HAUS6 TNIP2 SMAP2 ANAPC1 ARMC10 ZNF154 TMEM177
LYPD5 LCA5L ARID2 PAPOLB GSTP1 QSER1 DKC1 NDUFA6 ZNF417 COMMD7 NUDT16 AHNAK MUC16 TLK1 ATP9A CYREN MRPL27 ZNF428 RIT2 TTC21B IGBP1 SGPL1 MXD3 TOB1 SLC7A3
NUDT13 AP4S1 BCKDK BLOC1S1 TXNDC9 CDC45 ACOX1 RRM2 TMEM186 CNIH1 CACUL1 AGPAT4 CRADD SRSF1 SNRPA1 ITFG2 DR1 TTF1 COL4A2 ZFP57 RIMOC1 SCN4B RNF122 QNG1 MYO9A
SLC43A1 NEMF FANCA WDR37 EMC6 MISO1 WDR86 SEC16A NR1H4 MINK1 WDR6 HMCES RB1 APEX2 CTPS1 FBXL14 SNX16 MYDGF SSNA1 DHRSX DDX39A SUZ12P1 MMP28 FBXO46 WDR45
EPB41L2 MRM1 ACYP1 NUBPL HELQ PML FAM111B CCDC71 FOXJ3 RECQL ZNF426 KAT6A C6orf141 ATF5 NR2C2AP TRPC4 RCBTB2 JPH3 PAIP1 RTRAF TGM3 TMEM38B DNTTIP2 PRDX4 H2BC6
ASAH1 AQP3 EPC1 OAS3 NAA10 EIF1AX ZFP37 G6PD CETN3 NSMCE3 ACTR1A FZD7 MDM2 PUM2 TNFRSF12A PPP1R2 ARMC5 ALLC NUDC MEX3D ERCC4 PHC3 VTN GDI2 TBCC
SLC44A2 LSM4 NLN MEF2C BUB3 ADAMTS10 VPS51 CDK1 FAHD1 PCGF6 MUC2 TOP3A SIGMAR1 NPAS4 PICK1 DPM1 RCVRN WDR41 IDH3A YIPF4 LDHD NUP50 OGFR SLC35B1 SPRED2
TEAD4 MBD4 SERPINA7 RPL27 CENPH PSMA5 APOO GPR4 LMBR1L SLC38A1 AEN PBX3 DDX10 SH3BP4 NCBP1 TRHDE CKS1B CLIC2 FAM174C NRIP1 UBFD1 SLC30A9 KLHL11 DNAH9 YIPF2
CLASP1 UBE2S RABGGTA SPPL2A ZZZ3 ADGRG4 RTL3 DHX34 FIBCD1 SLC1A2 NCDN TBC1D21 SPIN4 VWA1 FOXO1 PMPCA IMPA1 CNOT3 MAFB TMEM63B SLC8A3 PUM1 MTMR8 NFATC2IP RRAGA
IRF2BPL S100A6 CHCHD2 RHNO1 FXN TFB2M PIP4K2A RPL14 MORC2 ABI1 OR56B4 PRKY ERI2 BUD13 RYR1 ANKRD11 FUCA1 CHAC1 H1-3 GTF2H5 DTL PRKCG WARS2 MUL1 CTSA
HARBI1 NT5M ZNF408 GFUS ZNF536 LMAN1 RPN2 PLEKHF1 CMSS1 CTU1 XRRA1 SYCP3 TMED1 NGLY1 EPB41L4A DDX54 NPNT ELOVL6 LRRC9 BICD2 GMFB TMEM208 SEPHS2 CCNC POFUT2
SMAD7 RNF114 REX1BD SCFD1 BET1 PMPCB TOR2A OR2Z1 CTSB TRNT1 KCTD10 TSPAN15 CYP2R1 COX16 OR10A7 PRPF40A PEX11A SPTBN4 MTMR7 SANBR MAGED1 MOAP1 PDHA1 EED NOM1
SCLY PRDM2 ANXA11 PIK3CB H2AC12 WDR90 CDK5RAP3 NRROS ZNF875 KCNJ8 CHST4 SERPINB13 EARS2 GNPDA1 CDYL2 C1QBP CLCN5 NIPA1 HSBP1 CEMIP2 PHETA2 SLC41A1 HNF4A NAT8 MARK2
SLC25A13 TSHR FNIP1 CPT1C ARAP1 SIPA1L1 RBL1 LRP12 POLR2G RPP14 NOP2 YES1 LMAN2 MRPL58 BCOR CHPF SGTA TIMM17A TUBA1B ZNF560 WHAMM RESF1 ARR3 PRR3 CCNT1
TUB GABRE PRKCSH C1orf54 NPAS3 ELF1 ACAT1 GAS2 DTNA USP12 HUWE1 NGRN ECE2 MRPL24 SLC19A2 UQCRB POU4F2 VSIG2 TRAF4 RAD54L2 ZNF132 PLCL2 SNRNP48 STK35 NKX3-1
ACR UBAP2 COMMD8 CERKL TTC9B NFE2L2 RPL4 STX1A C14orf93 MGAT5 COX15 TBX5 SMAD1 ZC3H7A GNB1L IL33R ZBTB2 METTL15 DYRK1B MEPCE SLC31A2 GABARAPL2 CTDNEP1 KLF2 TDRD9
SRSF6 POLA2 CYP51A1 NANOS1 TRIM41 PBK CLK1 SMG6 CACTIN LTA4H RPL17 FAM110A RACK1 STC2 USP36 HSD17B12 RAP2C DONSON KLHL9 ZNF23 FGF12 ECD PEPD TTC39B CNBP
RUNX1 TMEM59 MAP3K2 TERT ANAPC11 BRCA1 MLEC SIKE1 PPP5C MRPL38 WDR24 DUSP28 NCK2 NFIC BMF PARL VPS37A BOD1L1 ZNF287 TRMT2B ASAP1 BCL7C EBNA1BP2 H2BC3 OR5AK2
TBC1D9 DDX11 AMPH NISCH PTMS SLC25A3 GET3 KYAT3 PTDSS1 MSI2 ENY2 TBL1XR1 INTS14 ORC5 NAXE OVCA2 PRMT9 MLPH HFM1 GTF2A2 ZSWIM9 EXOC5 PPP2R2A COPS8 NOP56
DNAJA1 SPDL1 VEGFD MCFD2 UMOD SLC71A1 RAB31 MMRN2 ODR4 HYOU1 COMTD1 RASL11B SCGB2A2 PPCS ATRX INAVA ATP6V1C1 CYRIB UQCR11 DGAT2 CCNL1 HTRA2 CEPT1 MASTL SH3BGRL2
TBC1D8B MRPL2 CMC2 RMND1 GORASP2 ZFYVE27 NFYA SEC13 AFG3L2 CRLF3 STK3 XPO6 ACOT9 SNX30 RDH14 CHORDC1 RAP2A TUBA1C THUMPD2 SCRN1 RBFA SLC35H1 HLTF GNPTAB WDCP
CHCHD4 MAPK8 KIDINS220 ETS2 PAWR ZNF226 RASGRP4 MPZL2 ATP5PB NUDT4 SEH1L TIMM10 DIPK2B ABCD2 EIF5A2 ARHGEF2 TRAV20 XRCC1 GOLPH3 ICAM1 ZNF367 SOX5 SMTNL2 MRPL40 ONECUT2
RND3 TSPAN32 NTN4 H2AZ1 FLCN THAP10 ANKRD39 STRA13 RPL10 USB1 TTC4 RANBP10 TP73 IQGAP1 MAP4K4 DSCR9 NSDHL TCP11 DEGS1 PEX7 KRTAP19-4 SLC3A2 RIPK4 COQ10B GBE1
POLR1F DCK NDC1 BCL7B IGLV6-57 AARS2 TRIM45 TSSC4 NDUFS3 KCTD12 FANCC PCBP1 COX7A2L ABCC4 AMOTL1 PLTP LPXN ZNF524 LUC7L3 TMEM184C KCNJ16 GCNT1 SCYL2 UBE4B GJB4
FKBPL FIP1L1 LUZP4 DMRT2 CLSPN BAK1 FECH TUBB6 HAPSTR1 KCNJ2 SCML1 MRPL30 REEP5 CABYR DTX3L ECE1 FLRT2 DHFR BTNL8 PSMG3 NHP2 RAB1B AARD TRIM68 PRXL2A
MYO6 CLDN14 SSTR2 ANKRD9 BRD2 COQ8A PIGK THAP1 RTEL1 C9orf85 RPA1 ULBP2 RNF38 MAN1A2 RBM14 ABT1 EPS8 ASB16-AS1 TENM4 ACAD11 MTMR1 PICALM PSMB1 ST14 BTF3L4
ZNF692 FBXL19 FASN MAP4 PLPP2 YLPM1 SSR2 SRP72 COL4A1 CDKN1A OR52N1 B3GLCT EXOSC8 ATL2 CPN1 KIF3B PEX1 MYL4 PFN4 PFDN2 FDXR PPP1R14A ID1 HBS1L PRPF31
TIMM22 EIF2B4 TLE3 IQCB1 SNAPC1 ASCC1 LARGE2 CAPN10 RAB5A ARV1 SLC6A7 MOV10 INTS13 OTUB1 SLC2A14 SRSF10 YIPF1 CDK16 NPAT TMEM209 KIF20A TRIM71 OR10S1 NCAPD3 ADAM21
SMIM8 COA3 UPF3B ATP1B3 E2F8 PPM1J RABEPK CHCHD10 RIPK1 GFER DYNLL1 EEF1D KCNJ4 SLC25A46 HYCC1 FMNL3 APLN NDEL1 C3 WAS RHOBTB2 PPP1R3F SLC25A10 SOX2 HPF1
SURF1 CENATAC CFAP20DC NET1 EPYC STK4 GANAB RMC1 HK2 IMP4 NOL6 FXR1 NAT10 MCM9 SLC39A10 SLC16A3 BIK MTERF3 CDC23 NIPBL ZNF471 HDGFL2 BHLHE40 GTF2B MTHFD2
CARD19 RBM23 CEP112 RNASE4 VSIG1 ATP6V1F CITED2 DPH7 PANK2 GTF3C5 H3C7 C6orf120 RPL39 SLC6A4 RNASEH2C MRPS2 NF2 CDK10 H2AC4 FZD2 MRTFB NAV2 STK16 RAD51D SUV39H1
PHLPP1 H3C11 ZFX PRELID3A CENPQ GRM4 RCE1 PWP2 TRIM72 SERINC3 C22orf15 ITM2A SELENOH SUMF2 ASF1A RCC2 OCIAD1 GPX1 MSL3 MTARC2 ZNF565 FKRP MECP2 PRKDC HES3
IGFBP2 BMAL2 DECR1 CPEB1 RPS11 AKIRIN1 SLC12A2 NFIB RBPMS2 KDELR1 OAZ1 SNX27 RHOT1 NMD3 CEBPZ GNG8 SPATA6 PLEKHG5 GRPEL1 ZSCAN10 E2F4 TRAPPC8 CKAP2L ALKBH1 MDFIC
SAMD10 FASTKD2 ABCE1 ODF1 CBX1 GSPT2 ATP5F1D LARP4B H1-2 SUB1 LRIG3 MAP4K1 DENND6B HSD17B8 CHLSN PGCKA1 ATP5MC1 CST3 TPM1 MYL12B TCEAL9 CENPO R3HCC1L RNGTT SNRPF
ST8SIA2 DNAJC7 ERH TNIK GASK1B AGT FBXL6 ADAT1 SMS SUN3 EIF4ENIF1 WRNIP1 ITM2B H2BC15 CWF19L1 HRAS ETFA OR6C4 BLZF1 ALG1 OR8B4 EIF3K TPD52L1 E4F1 GPR108
TPP1 FPGS PROSER1 RCN3 TYMSOS TKT KPNA4 OR51D1 RAB11B N4BP2 SMIM12 ACD FOS SZRD1 PRIM1 NOB1 SSH1 MRPS33 DEF8 PWWP3B TMEM105 CCDC6 ORAI3 PIK3R2 TMCO5A
CHMP1A MKRN3 PSME3IP1 PLK4 EIF4E2 PPP3R1 MED15 SLC26A2 KDM5C SRSF5 KLK4 SCD5 SERPINA11 CIC UBA1 DDI1 OR5E1P PDCD2 NDUFC1 GRIN2D C19orf12 H2AC25 ERCC1 PFDN6 ADGRD1
ZNF215 DLEU7 ZNF135 THAP3 OXSM KCTD1 COASY TESK2 KRTAP4-11 CNTROB METTL1 SBF2 SMUG1 COPRS SETD5 EIF4A2 KIAA1328 DIAPH2 RRAGB C1QL4 DNAI7 PDP2 ADRB2 MTHFR NUBP2
EIF2S1 SNX19 CALCOCO1 TEF NOL7 EIF4A1 REXO4 CFAP68 MED21 LINC00029 LAMA1 PCNA LARS1 EIF3I UBE2E4P NCF4 ABCC9 SP3 EP400 C1orf159 ATP5MF GADD45A TNFRSF21 LSS HYPK
MUM1 CCDC61 TMX1 FMO5 OR9Q1 MAD2L1 SLC17A5 RECQL5 TMEM87B CCL2 MAOA POLDIP3 TRIM27 ZNF516 LRPAP1 H1-0 POC5 TBC1D5 RPL27A POMK PSMF1 RNF113A SNW1 FAM161B MRPS11
CITED4 USP11 NOL9 ATAT1 PRPS1 HSPD1 VANGL1 PRG2 KDM6A OR5P2 PNRC2 PHLDA2 PLET1 TTC32 AP3M1 ANXA6 BRD7 HDAC1 UTP23 SIX6 RPLP1 NOC3L LDOC1 COX18 ABCB8
ABCD3 PCIF1 JAM3 SPCS3 JUND IFITM2 EHD2 SLC5A6 HSPA2 OSBPL8 C11orf52 RCN2 BABAM2 IGLC1 ZDHHC17 CTBS TACC2 ZNF48 TATDN2 KLF8 PALB2 TBC1D23 OPA1 ROBO4 DSC3
NGDN ZSCAN22 POLR2C ADAM19 GNB2 SFXN5 TGFB3 PPM1D ABHD5 RALGAPB CLDN5 CENPU SIAE DDIT3 DAAM1 ZRSR2P1 OR2D3 GTPBP4 ANKRD26 FFAR2 RPS13 INTS6 SEC61G KLHDC7A TYRO3
GNL2 PPM1B OR4A15 PTPDC1 GOSR1 B3GNT9 MRPL15 LLGL1 PPIB ZNF142 RAB30 AKIRIN2 OR8U3 SCN3B A2ML1 RNF170 SNRPD3 APCDD1 LMF1 ZNF592 RPL22L1 UMODL1 PPP1R15A PPIC STX16
PLA2G7 C3orf38 BSCL2 HROB CHMP2A NLRP11 ACADM SLC2A1 CLTRN HTT STK17B DCP1B SEC22A KEAP1 TPRN CIAO1 POLR3K PDZRN4 CISD1 INTS8 SPEN RARS1 JTB SLC25A17 AP4E1
CD226 GALNT18 SEC23IP LIMK2 POFUT4 IER5 SRSF2 PM20D2 JUNB USP21 HOMEZ PKP4 P4HA1 GGA1 CNGB1 SMG9 PRDM7 GABRQ LAMC1 GCFC2 COMT IGFBP6 FHOD1 KIAA0232 SHISA5
ZBTB4 NAB2 TEAD2 SNRNP25 SREBF1 NQO1 TLR2 MTPN CAPS2 CCDC93 UQCRH ESF1 DCC HCFC1R1 KRR1 STAT1 RASGEF1A DACT2 DNMT1 USP51 MED28 LYRM1 EIF4B UXT BLVRB
OR1S2 STAC2 KANSL3 PIK3C3 RPL7L1 MRPL3 ACSL5 CHKB RNF168 ZC3H8 OR51I2 DENND4C SSR3 BTG2 ZNF91 FOXJ1 PSMA2 CRTC3 PRND ATP5IF1 DMD RIGI ANO6 CHGA KTI12
NR1H2 CAD TMEM125 ITM2C AARSD1 ARRDC3 NRARP MED27 ZNF780A IFRD1 RPS16 PFN1 OR13H1 NFYC POGLUT2 RPL23A VIRMA UBE2T U2AF1 PSMA7 TSR3 MPDU1 ZNF19 OR1G1 C9orf78
UBQLN4 IGHG1 CDC50B EID1 LHX4 ZSCAN5A KRT32 CDK4 TMEM18 WNT5B TCF15 POLR2E ARL6 NCOR1 TAMALIN PHLDA3 KIF16B DCST1 CDADC1 ALDOA UNC45A DDX3X NUCKS1 RNF157 TRA
ZNF236 C7orf25 ZC3H12C PTPN2 TACC3 ZNF133 ZNF329 OR51B4 SLC30A5 DCAF7 SYCE2 TRIR LSM6 GTF2H2 SP2 SPHK1 SHC3 TPBG AKAP10 MPHOSPH10 CLDN4 LIG4 DNAH10 EIF6 SLC25A18
DUT RNPS1 TOR1AIP1 SDHB PSMD5 RTCA EEF1G PDLIM5 EPS15 RBM41 CALM3 EZH1 LRR1 ZDHHC6 DNAAF4 TGM7 FLT1 TFB1M PSMB3 SMARCB1 C12orf43 KICS2 UTP14C SLCO4C1 USP22
ST13 NME3 H4C11 SEC14L4 PFKM ACTL6A CHST10 ZNF185 HELLS VASH2 DUS3L DOCK6 CBX5 ZSWIM3 CSTF2 FBXL3 NFKBIA HIF1A CDIP1 FAAP20 TPT1 CHMP3 MTRES1 KIF2C MTMR4
ALDH9A1 ADAMTS5 KNL1 USP19 PRKAG2 SHARPIN UQCRQ HUNK METTL4 DIDO1 TAMM41 MAP3K20 SERPINI1 NDUFB8 SRA1 TJP1 TSPYL2 PDXK PACSIN3 PTPRB DNAL1 STXBP3 MOG ZNF81 MTUS1
DHX16 TBC1D10B GNMT SLC25A27 LGALS13 TGOLN2 MAP4K3 TCOF1 KBTBD6 WDR31 PHF21A ZNF587 LRBA UBB TMEFF1 CYB5B ARHGAP8 MAPK4 OXA1L MRPL50 RPS15A B2M TUBA8 LIPT2 CACNG3
CCN1 ASB3 ZPBP THTPA KRT8 KIAA2013 GET1 IRF2BP1 PKD1 HSPA13 ESRRA EFHC2 GUCD1 PDRG1 SDK1 AIMP1 KLHL7 SELENOS ZFP1 IRF3 URI1 PITRM1 E2F7 SDHAF4 CACNA1G
ZNF174 LINC01465 NID1 SGSM3 EIF5B RPL32 KBTBD7 FGF14 MAPK1 OR4F6 DUS4L SLC35C1 OR5M11 LHX1 NANS MLLT1 TMEM88 CTBP1 RASD1 UFM1 EXOC6 CREG1 PPP1R3D RNF111 SALL1
MTMR9 MCRS1 ARL4D PNN TSLIG3C JMJD6 INPP5F SRSF7 MBNL2 SRPRB KPNB1 PDK1 SHANK1 CHMP1B TMUB2 CCT5 PRSS38 WDR91 AIMP2 RBMXL2 DNAH3 MED24 SULF2 CKS2 MMAB
CD151 TSHZ1 ZNF331 AHCYL2 STUB1 TMEM161B MTCH2 NUP160 TXNL4A CABIN1 MCM3 ALAD UTRN MSH4 C5orf22 HSD3B7 KRTAP9-4 SSX2IP SLC2A4 EFNA5 VPS37C GRK6 HDAC10 GIGYF1 ST8SIA1
ELL2 PIP5K1A ALX4 PLPBP TTC7A SERBP1 MPLKIP ZNF668 TMEM126A MPP1 ABHD11 ZBTB44 HMGB2 PDIA6 RCHY1 TRNAU1AP H4C14 TSTD2 KITLG WDFY2 PRICKLE3 ZNFX1 NKAPP1 RGP1 FRMD8
ZNHIT2 ALMS1 PPP6C GAR1 HAUS8 ALPL DOK5 WBP2 WBP4 TUBB3 LDLRAD3 CENPE EXOSC10 CACNA1C UBE2G2 RPS27 EPDR1 NDUFA1 IFITM3 RPS5 PES1 MYLIP MIA2 MB VPS45
HDDC2 RNF213 PNCK PRDX6 TOR3A HNRNPU ACOT1 FARSA KIF1B SFMBT1 PRPF18 MIX23 UFSP2 SLC7A1 LUZP1 GATD1 FAM219B SCPEP1 MUC6 ITGB1BP1 SINHCAF MADD FANCD2 H4C8 ATP5MJ
RNF32-DT OSGEP R3HDM1 NIPA2 TOX2 USP14 ABCG1 BRI3 SNRPB BORCS6 RABGAP1 PPP1R8 CAVIN1 FJX1 DIXDC1 STX3 NUP62 C3orf62 TMEM50A NRL BAMBI TRMT112 DZIP1L HNRNPA1 MAP1B
SALL4 METTL2B CASK TXNRD1 RPS9 SP5 AGO2 MED26 RMI1 TRIM26 NLGN2 MPHOSPH6 SLC16A6 NT5C3B ARHGAP39 GSK3A ZIM2 ACP6 IGFBP3 KLHL21 EDC3 TTC33 RAB3D HPS3 OR5AU1
CPPED1 CCT6A ZNF41 MXRA5 AK2 IGF2BP2 ACTN2 ARPC5 GFM2 PSMA3 DLC1 EOGT MXI1 MLH1 ATXN7L3B RPL8 AGK C16orf95 ATP1B2 TUBB2B SLC37A4 HNRNPUL2 SNX5 RANBP2 CHTF18
PRKAR2B PTGER2 SMC1B LUC7L2 GHITM ATXN7 BTK XRCC5 MED7 CARD8 SHKBP1 MRPS15 TTC9C ZNF563 CRY1 ABCB10 CCDC7 CDC5L AMT RPL3 AMDHD2 GLT1D1 RBM42 POLR2M LYAR
LAGE3 LSG1 YBX3 HAP1 SLC22A23 FOXK1 CTPS2 DHRS13 TJAP1 PIAS3 CEP295 POLR3G COMMD6 DDT FAH CENPB LSM5 TWF1 LRIG1 LOC101929327 GPBP1 SARS1 DDX47 KAT6B MN1
KLC2 AHCY DUSP7 METTL8 ZFP90 THAP8 YBEY CARD14 POMGNT1 MED31 NFAT5 LATS1 AMACR SACK1E HDIP1 PPHLN1 DBR1 KLHL27 NME1 NAGLU OR6X1 TULP3 PGK1 CSRP2 LXN
USP15 ZFAND5 APBA3 DNASE1L1 CEP57 CBFA2T2 CPNE3 SF3B1 SOHLH2 ESPL1 KLHL28 ZNF644 PDK3 PAX9 ERN1 RPSA SLC22A4 POLH PRMT1 TSHZ3 KRT36 GCC1 DNAJC11 MAP4K5 MLXIP
IRF1 RICTOR KRTAP3-1 MIER2 ZFAT TMEM64 C1orf50 ELF3 ODF2L PGAP3 IFRD2 CDC25C PER3 SYT14 ZMAT3 NSUN6 CDNF BNIP3 PPP2CB PPP2R1A GLRX5 STAT6 BAG2 PSMD11 CBR3
TYW1 AKAP12 POLB BIRC2 CZIB TGM1 MTMR2 KCNAB2 ETFRF1 GMPS SPRY2 RXYLT1 GRPR CCBE1 ZZEF1 KAT2A H2BC17 MSMO1 TMED4 MDK HEPH INF2 PMEPA1 RPLP2 AP2M1
NAAA LRRC1 ALDH5A1 HES7 ERCC6L ZSCAN29 PARVB OR10AD1 TDH KCNC3 COQ6 SPTLC2 NRF1 RUBCNL CASP6 SLC6A13 SH3GL1 CCL16 ZC3H12A SNRNP35 SYNE2 L3MBTL4 LCP1 KMT2E NELFCD
PIM3 CDCA7L DUSP9 HMG20A IL1RAPL2 RPL41 DLG3 FLNA TMEM222 GTF3C1 OR52M1 GJA1 UHMK1 ARHGAP1 MTPAP RBM10 SNN NR4A2 CLP1 ATP6V0C TIMM50 LSM11 POLE2 OR4K15 COMMD10
EYA1 DNAJC27 ADPRHL1 SPATA25 POLE HES6 EIF4EBP1 MTFMT TMEM143 PAQR4 TBC1D19 RTKN2 ARHGEF10 SLITRK5 ELK1 ELL3 MAPKAPK3 FABP5 RAB10 PA2G4 MRPL36 PIEZO2 SERPINB6 WDR48 NR0B1
IFNAR1 PTGES3L PIGN DENND10P1 ZMYM3 GLDC ANXA7 PCK2 KPNA2 GPA33 PDPK1 PNPLA2 ABCF1 TMEM106A SCAMP5 SENP6 CDKN2D TDP2 ZNF548 SENP1 QRICH2 ATP1B1 ATXN10 GIGYF2 CCDC97
METAP1D TNK1 BRWD1 SERINC5 CIBAR1 SAXO6 SLC37A2 SFSWAP TXNDC11 SMPD4 RNASE7 DNAJB9 KIF2B EXOSC1 HADHB KLHL42 TUBA4A MPND IST1 DGLUCY TARDBP U2AF1L4 CAPNS1 ACTC1 LIG1
RCBTB1 ZNF260 CBY1 DDRGK1 STIMATE PEG10 PKMYT1 RPS27L CALM2 ZNF593 SLC25A19 CALR3 HADH FUNDC1 EAF2 PPP1R3C RPL19 EEF1B2 THOP1 HDAC6 MATK H1-5 IRGM SMOC1 GINS4
SLC25A11 CCDC34 DEPDC7 SMC3 COPS2 PPM1G SAP18 PROS1 DENND5B ATAD2 PISD SIVA1 TMEM134 PCED1A POLD1 ADAT2 MBTPS2 AUP1 MRPS17 TNFRSF1A NEDD4 BMP2 PLA2G2E MED9 PRKCH
YTHDC1 PRKCI ANKS3 SLC35A1 LINC00114 SUCLG1 C19orf47 NDUFS2 AGAP2 TCHP PTGES2 USP43 MTCL1 OGT FAM120C TRIM56 WASF3 RANBP9 OR4M2 RTCB ACTB FXYD5 WRN SDC1 DMWD
PLXNB1 MAPT TEK PRDM16 NRIP3 RBM48 RNASEH2A STT3A CRNKL1 LINS1 MYO5B UNC119B BLCAP LMO2 RNF41 TOR4A ZNF341 MAP6D1 SLC25A30 ZNF585A PSMG1 RASL11A SLC33A1 RPA4 NTAQ1
CALU TARS3 NXPE4 PIGU SETD7 FOXN4 PPT1 E2F2 PDCD5 GPD2 NADSYN1 MRPL35 SHCBP1 AP1S1 KCNN4 AS3MT ARID3B CIITA CMIP MRE11 BOLA2 CYP20A1 FUNDC2 EDC4 MAPRE1
ADAMTS17 TMEM168 TPRA1 ZNF689 LYN PPIA IDH1 MYNN KRAS GINS1 PGAM5 USP10 DHTKD1 PAFAH1B1 TACC1 TRIM11 ZNF264 SRP54 N4BP3 SCNN1B PABPN1 CKAP2 RPS10 PHKA1 EMG1
TARS2 HIBCH RAB39A APLP1 DHX35 KDM3B DDB2 PAF1 ING1 RASGRP1 BUB1B BCL2L11 CFAP100 TCP11L2 PCBD2 MORC1 RPS21 DENR CCNE2 CENPP ALS2 PPP4R4 CHCHD7 F8A1 VIT
GDPGP1 CALML5 EDEM3 DTYMK TTC17 TRIM28 CRX EPCIP RPL13A STAB2 SPRYD4 TMEM185B PELI2 ALOX12 TOMM6 IVNS1ABP OSBPL1A DSTN TNFSF13 SSH2 VPS35 PRELID2 PIGV JAG1 INO80
CATSPERG IFT140 RPGR RALBP1 DNAJA3 PHIP NDC80 ZFP2 ARHGAP5-AS1 COPZ1 XPO4 RPL38 M6PR OTULINL ACTR5 SLC39A4 VBP1 INSIG2 PSPC1 PEX26 OR6C74 ITPKB GTPBP3 GNPNAT1 CALCA
TSPAN31 SETD3 PTDSS2 RFESD AUNIP NCOA2 RPS8 ZFHX2 HMGCR ESPN RIOK2 TANK PPM1N TMED8 L1CAM OR7E18P KCNMB3 NT5DC1 MBNL1 ZNF622 MAGEB2 UIMC1 RAB22A MYL6 KCNJ1
PSRC1 PLA2G15 SFI1 SMC5 PEX6 DLAT RLN3 CENPS NT5C NAGA RPN1 ZNF527 ADARB1 UBE2D1 ELP5 HHIPL1 SETX MYH6 CSRNP1 CNN3 THOC2 NHERF1 FBXL15 FSCN1 PAFAH1B3
PPIE ZNF277 TEFM PAK5 CRCP SENP8 JAK1 SERF2 IER5L SPC24 NSMCE1 MYO1E THNSL1 RIMS2 USP3 MRPL17 SYT13 OTULIN KIF4A TBC1D14 TRAPPC6A SUPT6H HMGN2 BTD STX10
FAM204A CNTN1 SWAP70 TOMM70 AHCYL1 ITGA11 AGFG1 ORC4 PRCP ASRGL1 ECI2 MGST3 HLCS SRRM2 MELK COQ9 ARMCX5 STRIP2 NUDCD2 PAOX ACOXL ZNF280B LMNB2 TSHZ2 TONSL
ZBTB7A ALDH4A1 TNS3 EHMT2 SPINT2 SACS SUMO3 IL4I1 GRWD1 KLRA1P DUSP4 RBMX ATP9B IKZF4 BRPF3 KNOP1 EMP2 RACGAP1 FCHO1 TAGLN2 CHEK2 NCK1 FRMD5 SLC27A2 STEAP2
NEUROD4 RANBP17 ACBD3 RPF2 PRXL2C GGT6 NCOA5 NF1 TNRC6A CDK2AP2 SNX1 IMPA2 NAA38 CHAF1B CLDN2 KGD4 COMMD9 AFG1L IFT46 TRIOBP ASNSD1 OLA1 ARHGAP23 TEKT3 DTD1
SLC35B2 GEMIN4 ACKR3 ZNF718 RNF144A TRH TLE1 EPHB4 MS4A5 ZMPSTE24 DOCK11 ZNF296 PYCR2 AMIGO2 EZH2 SUN1 SEC61A2 HNRNPL CYFIP1 ITGB1 RAB3IP GUCY1B2 KCNC1 TNIP1 DUSP11
RCC1 ZNRD2 RPL7 MMADHC PFKFB1 TAF4 CNTLN ISM1 FANCL KDM8 GGA2 PHB1 FTL BABAM1 SUSD2 DENND2B GTPBP10 GALNT1 CAPZB SEL1L HEBP1 PRRC1 DHX57 ALG10 SQSTM1
RANBP3 EDA2R DOCK5 CCNE1 FCHSD2 IDH3B CBX2 PGD MCL1 TP53 NUDT19 ZGPAT GK DCAF5 SCAF11 SLC38A2 ARRDC4 DOCK9 EPN3 STX5 H2AC1 GGA3 GAGE5 ETNK2 RARG
ELL SEC22B ZNF609 IQSEC1 CYP4F2 PLIN1 TRIM35 TMEM115 PLK2 MTIF3 CROT ITGA5 PHF6 DDAH1 TIMM13 CIB1 PRAM1 DHX40 RFK H4C3 MSN TCP1 ADGRE5 TMEM35A BCAT1
TIA1 H4C4 BRAT1 HMOX1 NOTCH4 GSC MPI TMEM79 WDR35 CASP9 EEFSEC TXNDC5 BACH1 NEK6 ESR2 TTC23 ACSM6 STK24 LYRM9 PLCB1 ABHD2 UVRAG C1orf53 EIF2AK4 ATP6V0E1
HINT2 TRRAP ING3 SNRPD1 RTN4IP1 RBSN DDX18 RRP9 TMEM31 SOX4 CMTM6 ARHGAP25 CCT2 MZT2A RBM6 FNDC3A MIS18A MRPS18A NT5C2 FUS TNRC18 NCAPG2 TANGO2 H4C2 APMAP
GSDMB CBS PMFBP1 IDH2 PPAT CDT1 COA5 TFG HBP1 NRN1L RFC2 BBS4 ZNF569 ETV4 TNFRSF1B MAPRE2 PPP3CB ARHGEF17 CELSR3 MAP7D1 MRPL4 RUSC2 ACAD9 CISD2 HSPBAP1
SPIRE1 ERO1A SLC39A7 TMEM128 EXOG MSX2 TMEM11 DIAPH3 EMC9 RPP38 LRRC57 REL MTMR3 DDIAS COBL NOP14 ESCO1 PLCG1 TM9SF4 METTL3 IMPACT THEM6 ASF1B ECI1 PCNX1
DAP3 C8orf76 CLUH PPP1CB MICU2 NUBP1 OR51M1 TMSB15A LACTB2 ZDHHC20 RPL36AL COMMD1 PEAK1 STAC3 DCTN3 BRMS1L CEP85 NDUFS6 RAD51AP1 TLNRD1 WDR75 SCAND3 DEPDC1B NDUFB3 TMEM109
RNF146 DHX32 ZNF664 LCMT2 OLFML1 NUDT2 PODXL2 NDUFA12 FAM3A AK3 RPS6 CLPP RAE1 PSMA6 H2BC14 OR10A2 NEK7 EXO1 CRYZL1 NEK3 ERMP1 PYCR3 GPI UTP3 ZNF75A
WDR19 LAP3 TMC8 ZNF397 UBE2R2 NCSTN DDX28 PHTF1 UFD1 DYNC1H1 FBXW9 FPR2 ABHD10 NXT1 SAMHD1 TAF10 SLC6A5 HDAC7 FDX1 H4C1 KCNE1 ZCWPW1 ZRSR2 GLUL RBM39
POLE4 RFX4 DAGLA FN1 ZMAT1 KIF20B ATF6 PRDM15 PCNT GLP2R RAD52 CD320 SH2D4B FIRRM PTPRM UVSSA AKAP3 GPR132 RBBP7 SIRT1 NOTCH2 KAT14 AP3D1 ZNF462 DNAL4
IPO7 GPR180 SASH1 GMPR UBXN6 TIMELESS OARD1 IFT81 SLC6A9 SLC7A6 DNAJB2 CCS PHAF1 TNFRSF10B RFXAP FGD2 LYPLAL1 RPL36A KIAA1191 MIGA1 KCNE3 RPS2 FNBP1 NAT9 XBP1
BCAS2 NTF3 TRMT5 DPM2 HNRNPK HERC2 FKBP3 WNT11 SNRNP70 TM2D1 PLAGL2 SIRPB2 TMEM245 CES5A SLC9A8 XKR7 OR10H1 TUBGCP5 XYLB LRRC27 SLC35F6 ZFP36 MTREX CIRBP AAR2
MARVELD3 MESD ROGDI CHRAC1 CTXN1 CD24 ANAPC5 THG1L SMYD3 ABCC6 CAPRIN1 ERC1 SLC27A3 ZNF503 HAX1 SLC25A26 RAD50 DCBLD2 LENG1 PIK3IP1 CNOT10 MCMBP TOB2 LMO1 HCAR1
POLR1C PLEKHB1 CEBPD TMEM116 ACIN1 POLG PITPNB EIF2AK1 COX11 PRDX1 MEIS2 CPT2 SNAP25 KDM5A NDP RASSF7 CASP8AP2 TXNIP MZF1 KCTD11 FBXO10 TSGA10 KCNS3 EIF3F FCHO2
DCLK2 EGFL6 SUCLG2 TENT5B DALRD3 CRTAC1 TIMM17B MRPL51 HNRNPR NACA CHD3 GATA5 TRPC5 ARHGAP35 PIP5K1C HBG2 RRP15 MKKS GLRA2 SPN A4GALT SCLT1 WBP11 SLC9A6 EPHX2
BOLA1 BLTP2 YJU2B ECHS1 JRK SUGT1 PPCDC ZNF45 OR8H2 PHTF2 PIKFYVE LIN28B MAN2B1 F2 TDRP TIMM9 POLI NTS SAP130 RUMY1 PHKA2 AZIN2 KANK4 ZBTB14 TCFL5
TADA3 H4C12 TSR2 DTX3 ESRRB HES1 GTF2F2 BLOC1S3 UTP6 SDHC GEMIN6 RNF141 ERF VPS29 ORAI1 NDUFV2 WDR25 KLF10 RPL10A PDLIM1 DUSP19 SKIDA1 YIF1A PACRGL NRXN2
MRPL45 RBPMS PPP2R5C ZCCHC4 SPTAN1 CALM1 YJU2 C1orf56 SEC14L1 OR3A4P NSD1 ELMOD2 PSMC3 JAM2 THRA SOAT1 FPGT MRPS22 ZKSCAN8 TEX2 GPKOW PEF1 H2BC12 AKT2 FAM221A
GNAI2 WASHC3 PTPRK SPAG4 FBXW10 CUL4B TMEM14A ACTR6 GINS3 RBBP9 STIM2 CXADR LILRB4 SMIM7 MXRA7 SOCS1 P2RX7 FAR1 EGR1 TNPO3 RBM11 UBQLN1 E2F1 VRK3 H2AC15
TIMM29 MTX1 HCN3 PLRG1 TMX4 ZFP36L2 SLC35A4 AGTRAP NUMA1 JARID2 ARL6IP1 TPI1 MS4A10 SNX8 BORCS7 POLR3E GNG2 DDX1 SLC20A1 PRMT5 SCAF4 URM1 GPN1 TUBE1 S100A13
CCP110 DPYSL2 ARL4A ADAR STRADA SMO DHODH AKTIP ATP6V0B RNF169 OR52A1 NCAPH2 KDM5B PSMB7 VOPP1 H2BC11 MCM6 FARSB CUEDC2 ZNG1A RRP7A MRPL19 SAT1 NUDT10 MCTS2
PRPF4 RNF26 SLC7A8 HSP90B1 MTNR1B EWSR1 RPS12 CLIC4 NQO2 ATP5PO CCL7 ODC1 EPS15L1 ZC3H10 MTFR1 EIF2B2 CTDSPL2 TMEM138 NDST2 OR2C1 BCAP31 EIF5A RHOF SV2B SLITRK4
PTEN DVL2 GART LRRFIP1 FKBP5 DYM ZFC3H1 OR7C2 PTTG1IP CYP1B1 NBN EIF3A DDB1 RPP25L CNTF MDM4 MLST8 CCT4 TWSG1 RABAC1 TTC1 OSGIN2 SPAG16 EXOSC5 BPHL
